# Zscan4c (zinc finger and SCAN domain containing 4C)

Organism: Mus musculus
Source: TransmiR v3, ChIP-seq

Level 1: binding at a predicted promoter (8):
mmu-mir-135b, mmu-mir-709, mmu-mir-3473e, mmu-mir-212, mmu-mir-8095, mmu-mir-7040, mmu-mir-101c, mmu-mir-132

Level 2: binding at a promoter supported by high-throughput data (8):
mmu-mir-8094, mmu-mir-6975, mmu-mir-3084-1, mmu-mir-6955, mmu-mir-7079, mmu-mir-7674, mmu-mir-6907, mmu-mir-7052
